Gene set: icp-1
Species: Caenorhabditis elegans
Database: WormEnrichr library PPI Hubs BioGRID 2018
Set type: interaction partners of the named gene

Genes (15):
air-1 air-2 bir-1 coa-4 csc-1 cut-3 fib-1 flp-11 lec-2 nhr-6 pyp-1 rpa-1 rpl-15 T28C6.7 try-16
